# Keratitis, Herpetic

Organism: Homo sapiens
Source: DisGeNET, all sources
Class: Disease or Syndrome

Score below 0.1, mostly text-mined (23):
HLA-A ACKR1 CXCL10 LAG3 VEGFA APOE IFNB1 IL1B MMP2 MMP9 PIK3CA PIK3CB PIK3CD PIK3CG NECTIN1 SFTPD SLC7A2 THBS1 TNF TNFRSF14 LAT CD274 FBXW7

UMLS: C0019357
